Organism: Homo sapiens
Source: Enrichr library Jensen TISSUES
Set type: genes or proteins expressed in a tissue or cell type
Resource: http://tissues.jensenlab.org/

Genes (43):
HMOX1, INS, CXCL8, NOX4, CD34, ESAM, HBA1, EDN1, IL1B, OLR1, APOE, TNF, CCL2, SERPINE1, REN, PPARG, ICAM1, TGFB1, CRP, NOX1, AKT1, MGP, NOS3, F3, CYBB,
FLT1, IL6, THBD, MAPK8, TEK, MCAM, KDR, SELE, ELN, PTGS2, SELP, VCAM1, VWF, FGF2, VEGFA, CDH5, THBS1, MMP9

Gene list: Vascular_cell
